STK16 (serine/threonine kinase 16)
Homo sapiens, KEA3, GTEx.coexp library

Content: genes co-expressed with the kinase across GTEx samples

Co-expressed genes (300):
CPPED1, LAT2, NCF4-AS1, DHRSX, BST1, NFAM1, SMAP2, PADI4, FAM151B, SECTM1, TOR2A, GALK1, QTGAL, B9D2, PRAM1, SDF2, HCLS1, RAB43, CD53, MED11, FCGR1BP, STXBP2, EFHD2, FPR2, C3orf86P,
PPCDC, MYD88, REM2, RNF149, ARRB2, MYO1F, GPR132, HBB, PRR13, CATIP-AS1, FCER1G, FLOT2, PTCRA, DOK3, TALDO1, SIRPB1, NLRC4, NME8, ARHGAP9, H3-3A, RNASEK, TRIM21, ALOX5, VNN3P, SLC9A8,
CSF3R, ZNF787, ALOX5AP, AP5B1, B3GNT8, FPR1, RIN3, SIRPB2, CSF2RA, FGR, VNN1, PRKCD, APBB1IP, DPEP2, SPI1, MSRB1, GAPT, LINC02285, FRAT1, NSUN3, LST1, AGTRAP, CEACAM21, NFE4, TLR5,
P2RY13, TLR8, MEFV, MXD3, NFE2, NAIF1, CARD8-AS1, C1orf162, ANKRD55, SHKBP1, GRK6, NLRP12, EVI2B, TNFRSF10C, CXCR1, NSMCE1-DT, SNX20, FUT7, STX10, CD300LF, NCF1, XKR8, TPK1, GMIP, RFXANK,
RAC2, TRAPPC1, PGLS, CEACAM3, PIK3CD-AS1, LAPTM5, LINC00528, CDA, LINC01271, CYB561D2, ZDHHC24, FRAT2, KCNE3, SNX11, RASGRP4, NMI, MAK, KCNE1, COTL1, C16orf54, ADAM8, SELL, LINC00239, PYGL, ATP6V0B,
APOBEC3A, NSUN7, CYB5R4, SUPT4H1, MCEMP1, IL10RB, GPR141, TSEN34, CASP4, VIM-AS1, SOWAHD, VAV1, GLT1D1, GPR108, NCF1B, HCK, LINC02908, LINC01506, S1PR4, CHCHD5, CTBS, ZDHHC18, FCGR2A, SWSAP1, CNPY3,
COP1, TMEM60, NUDT22, PHF23, TBXAS1, STYXL1, FGD3, PELATON, ICAM3, LILRA6, RAB8A, FAM157A, AOAH-IT1, C5AR2, PIK3CG, NAIP, NRBF2, ZNF18, EDEM2, RHOG, ZNF746, IL18RAP, TIPE2, HCG27, CLEC4A,
IGFLR1, TREML3P, IFITM2, LILRA2, RGL4, SELPLG, LY6G6F, IRAK4, SIGLEC14, ALPL, GBA1, NCF4, TAF10, GMFG, NCF1C, CLEC4D, PRELID1, YIPF1, DOK1, VMA12, SLC12A9, SIGLEC7, BIN2, H2BC4, FADD,
PSENEN, PFKFB4, OSCAR, IMPDH1, NCF2, CYTH4, CSNK1A1L, PEAK3, LINC00862, TNFSF8, BIN3, ATP6V0E1, ARPC4, IGSF6, FFAR2, XPO6, H2BC12, PIRAT1, PIGB, DEF6, PPP4C, PTAFR, CEACAM4, PYCARD, HAUS4,
CLP1, RINL, LILRB3, TKT, SDHAF3, RAB19, LPAR2, BRMS1, SIGLEC5, TRMO, CST7, CYBC1, TLR1, SLC22A4, ARHGDIB, LILRA5, PGAP6, MBOAT7, RARA-AS1, PLBD1, ZNF687-AS1, LINC00937, ZDHHC12, WAS, C19orf38,
RGS19, ARL11, TLR6, CLEC4E, TACC3, VSTM1, RAB27A, LILRA1, SIGLEC9, S100Z, VSIR, LINC01270, EXOSC4, MED18, OXLD1, SPATA1, LRRC25, C14orf93, RAB32, CCDC125, NADK, ARID3A, DHRS13, USB1, CFP,
IL17RA, NUDT16L2P, CKLF, TMEM86B, ZNF467, TREML2, MTX1, CIDEB, TYROBP, ST20, APOBR, CHTF8, AQP9, RNF167, RPS6KA1, RIPK3, ZNF687, HRH2, GPSM3, ADGRG3, ADGRE2, PSTPIP1, GP9, ORMDL2, PPM1M
